Organism: Mus musculus
Source: Enrichr library TRANSFAC and JASPAR PWMs
Set type: genes with a predicted binding motif of a transcription factor near the promoter
Resource: http://jaspar.genereg.net/html/DOWNLOAD/

Genes (1591):
1700010D01Rik, 1700019A02Rik, 1700025G04Rik, 1700028K03Rik, 1700056E22Rik, 2200002J24Rik, Marchf4, 4930503B20Rik, 4930522H14Rik, Septin6, Septin7, Marchf9, Septin9, 9030612E09Rik, Abca3, Abca8b, Abcc4, Abcd1, Ablim3, Abr, Abracl, Acan, Acin1, Acot13, Acrbp,
Acsl6, Acvr2b, Adamts15, Adamts3, Adamts4, Adamts1, Adcy6, Adgrb2, Adgrg3, Adgrl1, Adgrl3, Adipor2, Adnp, Adora1, Agap2, Ager, Agfg1, Ago2, Agpat1, AI464131, Aida, Aifm2, Aip, Akap7, Akr1b10,
Akr1b8, Alg8, Alms1, Alpi, Amer3, Amh, Amotl2, Ank2, Ankrd6, Ankrd9, Ano1, Ano10, Anxa9, Aoc2, Ap1s1, Ap3m2, Apbb1, Apc2, Aph1a, Aqp6, Aqp9, Ar, Arap1, Areg, Arhgap28,
Arhgap35, Arhgef1, Arhgef10, Arhgef10l, Arhgef18, Arhgef2, Arid1a, Arid2, Arid4b, Arid5b, Arl2, Armc10, Arnt, Dok1, Artn, Asb7, Asic1, Asic4, Asnsd1, Asphd1, Atf2, Atn1, Atp1a2, Atp2a1, Atp2b1,
Atp2b2, Atp2c1, Atp5me, Atp6v0a2, Atp6v1a, Atp6v1b1, Atp6v1d, Atp8b2, Atrnl1, Atxn1, Atxn10, Atxn2l, Atxn7l3, AU040320, Auts2, AW555464, Aym1, Azin1, B3galt4, B3gnt3, B3gnt9, B4galt5, Bahd1, Banf1, Basp1,
Batf3, Baz1b, Baz2a, Bbip1, BC006779, BC013529, BC018242, BC024139, BC028528, BC048355, BC068157, Bcam, Bcap31, Bcl11a, Bcl11b, Bcl9l, Bcor, Bdnf, Begain, Bend3, Bend4, Bgn, Bhlhe41, Bin1, Bmi1,
Bmp7, Bmpr1a, Bmpr2, Bnc2, Bptf, Brd10, Brd2, Brip1, Brsk1, Bscl2, Btbd2, Btbd3, Btg1c, Btg2, Btg3, C130074G19Rik, C1ql1, C1qtnf1, C1qtnf4, C1qtnf5, C77370, Cacna1a, Hpca, Cacna1b, Cacna1g, Cacna1h,
Cacna2d3, Cacnb2, Cacnb3, Cacng2, Cacng4, Cadm4, Caln1, Camk1d, Camk2n1, Camkk2, Camta1, Capn11, Caprin1, Carmil3, Casd1, Cask, Caskin2, Casp8ap2, Castor2, Catsper4, Cavin4, Cbx3, Cbx5, Cbx8, Ccdc121rt3,
Ccdc148, Ccdc33, Ccdc77, Ccdc92, Ccdc92b, Ccin, Cckar, Ccl5, Ccna1, Ccnd1, Ccnd2, Cct3, Cd72, Cdc50a, Cdh2, Cdhr4, Cdipt, Cdk6, Cdk9, Cdkn1a, Cdkn2a, Cdr2, Cebpe, Cecr2, Cel,
Cela3a, Celf3, Celsr1, Cenpm, Cep55, Cerk, Cfap126, Cfap144, Cfl1, Cggbp1, Cgn, Chac2, Chchd7, Chd4, Chd5, Chi3l1, Chmp1b2, Chrd, Chrdl2, Chrm1, Chst5, Cib3, Cic, Cimap1a, Cimip2a,
CK137956, Clcnka, Cldn4, Clec2i, Clic1, Clk3, Clmp, Cln6, Cltc, Cmip, Cmklr1, Cmtm5, Cnih3, Cnot1, Cnot2, Cntnap4, Coa7, Col13a1, Col25a1, Col4a5, Col4a6, Col6a2, Col8a1, Comp, Cox7a1,
Coxfa4l2, Cpne5, Cpt1b, Cracd, Creb3l3, Crebbp, Crhbp, Crim1, Crtc1, Csf2rb, Csmd1, Csnk1g1, Cst3, Cstad, Ctbp2, Ctdnep1, Ctdsp1, Ctdsp2, Ctif, Ctnna2, Ctps2, Cul1, Cul3, Cul9, Cux2,
Cxcl17, Cxcr5, Cxxc5, Cyp1a1, Cyp26c1, Cyp4x1, Cyria, Dab2, Dbn1, Dbndd1, Dbndd2, Dbp, Dcaf15, Dcaf5, Dcaf6, Dcakd, Dcbld2, Dchs1, Dclk1, Dcpp1, Dcst1, Dctn2, Ddah2, Ddit3, Ddit4,
Ddr1, Decr1, Dedd, Dek, Dennd1a, Depdc7, Dgkz, Dhrs3, Hrh2, Dio2, Dipk1b, Dipk1c, Dkk1, Dkk3, Dlg4, Dlgap3, Dlgap4, Dll4, Dlx3, Dlx6, Crp, Dmbx1, Dmpk, Dmrtc2, Dnaaf5,
Dnah17, Dnah8, Dnai4, Dnajc16, Dnajc6, Dnmt1, Dnmt3a, Dock6, Dpp10, Dpp6, Dpysl3, Draxin, Drd1, Dscaml1, Dtwd1, Dtx3, Dync1li2, Dync2li1, Dyrk1a, E2f1, E2f3, Ebf2, Ebf4, Eddm13, Efna4,
Efna5, Egfl8, Egflam, Egr2, Egr3, Ehbp1, Ehd2, Ehmt2, Eif1ad, Eif2s1, Eif4g1, Eif5a, Elfn1, Elk4, Elmo2, Eloc, Elovl1, Elp5, Emb, Emx1, Enoph1, Ensa, Epb41, Epb41l3, Epha6,
Ephb1, Ephb4, Erbb3, Esrp1, Erf, Etfb, Etv3, Etv4, Exoc6, Exosc2, Extl2, F11r, F5, F7, Faim2, Fam114a1, Fam120c, Fam131a, Fam131b, Fam135a, Fam149a, Fam167a, Fam178b, Fam228a, Fam53b,
Fam76a, Fam78b, Fam89a, Fancb, Fblim1, Fbrs, Fbxl15, Fbxl19, Fbxl20, Fbxo2, Fbxo36, Fbxo39, Fbxo41, Fbxo44, Fbxw15, Fbxw7, Fdxacb1, Fer, Fgf10, Fgf12, Fgf13, Fgf14, Fgf3, Fgf8, Fhl1,
Fitm1, Flt4, Fnbp1l, Fndc3c1, Fnip2, Fosb, Fosl2, Foxa1, Foxa3, Foxb1, Foxf1, Foxh1, Foxj2, Foxl2, Foxn1, Foxo6, Foxp2, Frmd4a, Fst, Fthl17b, Fthl17c, Fthl17f, Ftl1, Fus, Fzd10,
Fzd2, Fzd5, Fzd7, G0s2, Gab2, Gabbr1, Gadd45a, Gal3st1, Galnt2, Galnt7, Garre1, Gata2, Gata6, Gatd3a, Gbx2, Gcnt3, Gdap1l1, Gdf11, Gdnf, Gdpd5, Gemin7, Gfra2, Ggn, Ggnbp2, Ggps1,
Gh, Ghr, Gigyf2, Gimap4, Gimap8, Gipc1, Gipc2, Glcci1, Gli1, Glipr2, Glis2, Gls2, Glt1d1, Gm10406, Gm12185, Gm13611, Gm15104, Gm2897, Gm5082, Gm5622, Gm6788, Gm8439, Gnb3, Gnb5, Gng10,
Gng8, Gngt2, Gnl1, Gpatch8, Gpm6b, Gpr151, Gpr156, Gpr157, Gpr173, Gpr179, Gpr21, Gpr27, Gpr68, Gprasp2, Gprc5c, Gprin1, Gpx7, Grcc10, Grid1, Grid2ip, Grik3, Grik5, Grin2b, Grin2c, Grin2d,
Grip1, Gse1, Gsk3b, Gstt2, Gtf2i, Gtf2ird1, Gucd1, Gucy1b1, Gucy2f, H2-Q4, H2-T23, H3f3a, Hbb-bh1, Hcfc1r1, Hcrtr2, Hdac11, Hdac5, Hdac7, Hdc, Helz, Hepacam, Herc4, Hic1, Hif3a, Hilpda,
Hivep3, Hmbox1, Hmcn1, Hmga2, Hmgn2, Hmx1, Hmx3, Hnf1b, Hnrnpa1, Hnrnpa2b1, Hnrnpa3, Hnrnph2, Hnrnpk, Hnrnpl, Homer3, Hopx, Hoxa11, Hoxa4, Hoxa9, Hoxb1, Hoxb2, Hoxb4, Hoxb7, Hoxc12, Hoxc13,
Hoxc8, Hpse, Hpse2, Hr, Hrh3, Hs6st1, Hs6st2, Hsd11b1, Hspa2, Hspa8, Hspe1, Htr1a, Htr6, Iba57, Icosl, Ifit2, Ift25, Ift80, Igf1, Igf1r, Igf2, Igf2bp1, Igf2bp3, Igfals, Iglon5,
Igsf21, Igsf3, Igtp, Ikzf2, Ikzf4, Il11, Il12b, Il15ra, Il1b, Ildr2, Impa2, Inava, Inpp5a, Ints9, Irf2bpl, Irf6, Irs1, Irs4, Irx2, Irx4, Irx5, Islr2, Isoc2a, Itga11, Itgal,
Itgb5, Itk, Itpr2, Izumo1r, Jade2, Jak1, Jakmip1, Jazf1, Jph4, Jun, Kansl1l, Kat6a, Kcna4, Kcnb1, Kcnc2, Kcnd1, Kcnh2, Kcnip2, Kcnj10, Kcnj11, Kcnj3, Kcnk2, Kcnk9, Kcnma1, Kcnn1,
Kcnq4, Kcp, Kctd1, Kctd15, Kctd9, Khdrbs1, Kidins220, Kif1a, Kif21a, Kif21b, Kifc3, Klc2, Klf3, Klf4, Klhl13, Klhl14, Klhl17, Klhl34, Kmt2a, Kmt2c, Kmt2e, Kpna3, Kpnb1, Kremen2, Krt17,
Krt18, Krt73, Krt82, Krt83, Krtcap2, L1cam, L3mbtl3, Lamc1, Lamtor1, Lcat, Lcorl, Ldb1, Ldb2, Ldhd, Lef1, Leng9, Lgals1, Lgals6, Lhfpl2, Lhx4, Lhx6, Lhx9, Lif, Lig1, Lims1,
Lin28a, Lin7b, Lins1, Lipe, Lmbr1l, Lmnb1, Lmntd2, Lmo2, Lmo4, Lmx1b, Lnx1, Lnx2, Lox, Loxl3, Lpcat1, Lpp, Lrfn1, Lrfn4, Lrp1, Lrp4, Lrp6, Lrrc20, Lrrc3, Lrrc34, Lrrc4,
Lrrc42, Lrrc45, Lrrc4b, Lrrc4c, Lrrk2, Lrrn4cl, Lrrtm1, Lrtm2, Lsm12, Ltap1, Ltb, Ltbr, Ly6e, Ly6m, Lypd4, Lypd6, Lzts3, Mab21l4, Macf1, Mad2l1bp, Mafk, Magea10, Maged2, Maml2, Gck,
Map7d1, Mapk11, Mapk3, Mapre2, Marcks, Marcksl1, Mark4, Max, Maz, Mbd2, Mbd6, Lpcat4, Mbtd1, Mcam, Mcf2l, Mcidas, Mcph1, Mcur1, Mdk, Mdm2, Mea1, Mecom, Med12l, Med13, Med13l,
Med24, Med28, Mef2d, Megf8, Meis2, Meis3, Mettl17, Mex3a, Mex3b, Mex3d, Mfn2, Mfsd11, Mgat3, Micall1, Mier1, Mims1, Mip, Mis18a, Mknk1, Mllt3, Mllt6, Mmd2, Mmp23, Mmp9, Mogat1,
Morc4, Mospd2, Mov10, Mpc2, Mpi, Mpp3, Mpped1, Mpst, Mpzl1, Mrap, Mrc2, Mrpl14, Mrps18a, Mrps28, Mms19, Msantd3, Msi1, Msl1, Mta1, Mta3, Mtrfr, Muc1, Muc5b, Mx2, Mxra8,
Myadm, Mybpc2, Mybphl, Mycn, Myh11, Myl3, Myo15a, Myo1c, N4bp2l1, Naa35, Nab1, Nap1l3, Nat8, Nav1, Ncald, Ncan, Ncf1, Nck1, Nckap5l, Ncmap, Ndrg1, Ndrg2, Ndufb11, Ndufb6, Ndufs2,
Negr1, Nelfe, Neto1, Neu2, Neurod1, Neurod2, Nf1, Nfam1, Nfatc2, Nfatc4, Nfe2l1, Nfib, Nfix, Nfkb2, Nfkbia, Nherf2, Niban2, Ninl, Nipbl, Nipsnap2, Nisch, Nkain1, Nkx2-2, Nkx2-4, Nkx6-1,
Nle1, Nlgn2, Nlrp4a, Nlrp5, Nog, Arc, Nol4l, Nova1, Nova2, Npas2, Npas4, Npnt, Npr2, Nptn, Nr1d2, Nr2e1, Nr2f1, Nr2f2, Nr3c1, Nrcam, Nrep, Nrg3, Nrp1, Nrxn1, Nscme3l,
Nt5c1a, Ntf3, Ntmt1, Ntn3, Ntn5, Ntrk1, Ntrk3, Nuak1, Nup133, Nxph1, Nxt1, Nxt2, Obox6, Obsl1, Oit3, Oog3, Or1e25, Or4f59, Or6c69c, Orai3, Osm, Osr1, Otulinl, Pabpc1, Pacsin1,
Padi3, Pafah1b1, Pah, Pak3, Papola, Pappa, Pard6g, Parm1, Parp4, Pate9, Patl1, Pax2, Pbx2, Pbx3, Pcbp1, Pcbp2, Pcbp4, Pcdh1, Pcdh10, Pcdh7, Pcdhgb7, Pcdhgc3, Pcdhgc5, Pcgf2, Pcsk7,
Pcsk9, Pdcd1, Pde10a, Pde4a, Pde7a, Pde9a, Pdgfa, Pdgfra, Pdilt, Pds5b, Pea15a, Peg10, Pelo, Pemt, Pepd, Pex5, Pgghg, Phactr1, Phactr4, Phf13, Phf21a, Phf23, Phkg2, Phlda2, Phldb1,
Phldb3, Pi4kb, Pik3c2b, Pik3cd, Pip4p2, Pitx1, Pitx2, Pkdcc, Pkn3, Pkp4, Pla2g10, Pla2g2d, Platr26, Plcb3, Pld3, Plec, Plekhd1, Plekhg5, Plekhg6, Plekhh1, Plekhm2, Plekho2, Plin3, Plk5, Plscr2,
Plxnc1, Pnlip, Pnpla1, Poc5, Podnl1, Pogk, Pogz, Polr2a, Rbp4, Polr2l, Pomk, Pou2f1, Pou2f2, Ppfia3, Ppp1r11, Ppp1r14b, Ppp1r16a, Ppp1r9b, Ppp2r5e, Ppp3ca, Ppp6r3, Pqbp1, Prdm1, Prdm16, Prdm6,
Prkaa2, Prkag2, Prkce, Prkd3, Prl8a1, Prmt8, Prox1, Proz, Prph, Prr12, Prr3, Prr5, Prr7, Prrc2b, Prrt2, Prrx2, Prxl2c, Psd2, Psip1, Psmb9, Psmg4, Psors1c2, Pstpip2, Ptbp1, Ptbp2,
Pter, Ptf1a, Ptgds, Ptger1, Ptgr1, Ptgr3, Pth1r, Pth2r, Pthlh, Ptk7, Ptma, Ptms, Ptpn9, Ptprb, Ptprj, Ptprt, Pum2, Pura, Pwwp2a, Pwwp2b, Pwwp3b, Pwwp4a, Pwwp4c, Pwwp4d, Pyroxd2,
Qprt, Qsox1, R3hdm1, R3hdml, RAB1, Rab15, Rab1b, Rab3ip, Rab44, Rab5b, Rab6b, Rab9b, Rad21, Rad54l2, Radx, Rai1, Ralb, Ralgps2, Ramp3, Rap2c, Rarg, Rasa4, Rasgef1a, Rasgrp2, Rassf2,
Rassf5, Rassf7, Rbfox1, Rbfox3, Rbm10, Rbm12b1, Rbm24, Rbm34, Rbpms, Rcn3, Rcor1, Rcsd1, Rell2, Rev1, Rev3l, Rexo4, Rflna, Rfx3, Rfx4, Rfx7, Rgl2, Rgma, Rgs9bp, Rhbdl1, Rhbdl3,
Rhobtb1, Rhoh, Rhpn1, Rigi, Rimklb, Rims4, Ring1, Riok2, Ripor1, Ripply3, Rmi1, Rnf103, Rnf111, Rnf112, Rnf113a1, Rnf130, Rnf2, Rnf208, Rnf215, Rnf216, Rnf38, Robo2, Robo4, Rps5, Rps6ka3,
Rps6kl1, Rreb1, Rspo3, Rtkn, Rtn1, Rtn2, Rtn4rl2, Safb, Sall1, Sall3, Samd1, Sars1, Satb1, Satb2, Sbno1, Scrt1, Scube2, Scube3, Sdad1, Sdc1, Sdf2, Sdhaf2, Sec14l1, Sec16b, Sectm1b,
Selenop, Selenow, Sema3b, Sema4a, Sema4d, Sema6b, Sema6c, Senp7, Setd1a, Setd2, Setd5, Sez6l, Sez6l2, Sfn, Sfswap, Sgce, Sgsm1, Sh2b3, Sh3bp2, Sh3pxd2a, Shank1, Shank3, Shf, Shroom2, Shroom4,
Sim2, Sin3a, Sirpa, Six5, Skap2, Skic2, Skint7, Skor1, Slc10a7, Slc14a2, Slc22a14, Slc23a2, Slc24a5, Slc25a23, Slc25a41, Slc25a53, Slc27a3, Slc29a1, Slc2a5, Slc2a9, Slc30a1, Slc30a7, Slc35a3, Slc35g3, Slc39a1,
Slc39a5, Slc44a1, Slc44a2, Slc45a1, Slc4a5, Slc52a3, Slc6a6, Slc6a7, Slc8a2, Slc9b2, Slf2, Slit1, Smad5, Smad6, Smad9, Smarca1, Smarca4, Smarcc2, Smarcd2, Smpd5, Snorc, Snrpa, Snrpd3, Socs1, Socs3,
Socs5, Sorbs3, Sorcs3, Sox1, Sox10, Sox11, Sox12, Sp1, Sp3, Spaca1, Spaca3, Spaca6, Spata18, Spata31d1a, Spata31d1b, Speg, Spi1, Spib, Sppl2a, Sppl3, Spred3, Sptbn4, Srcin1, Srrm2, Srsf10,
Srsf9, Ssbp2, Ssbp3, Sstr3, St3gal2, St6galnac4, St8sia2, Stag2, Stat5a, Sting1, Stk24, Stmn1, Stmn4, Stmnd1, Stra6, Stum, Stx1b, Stx5a, Sumo3, Supt16, Susd3, Suv39h1, Sv2c, Svbp, Syncrip,
Syndig1l, Syne1, Synj2bp, Syp, Syt3, Sytl3, Szrd1, T2, Tab2, Tac2, Tacc2, Taf4, Taf5l, Tas1r2, Tbc1d13, Tbkbp1, Tbl1x, Tbl1xr1, Tbx2, Tbx4, Tbx6, Tcap, Tcea3, Tceal6, Tcf15,
Tcf20, Tcf4, Tcf7l2, Tcp11l2, Tdg, Tdp2, Tead3, Tesc, Tescl, Tfap2c, Tfr2, Tgfbr3l, Tgif1, Thbd, Thnsl2, Tial1, Tigit, Timm17b, Tlcd2, Tlcd3b, Tldc2, Tle3, Tlk1, Tlk2, Tlx1,
Tlx2, Tmc2, Tmc7, Tmcc3, Tmem132e, Tmem134, Tmem164, Tmem192, Tmem200b, Tmem217, Tmem240, Tmem255a, Tmem256, TMEM28, Tmem39b, Tmem59l, Tmem63b, Tmem88, Tmsb15a, Tmtc4, Tmx3, Tnfaip6, Tnfaip8, Tnfrsf13c, Tnfrsf4,
Tnfrsf9, Tnni1, Tnnt1, Tnpo2, Tnrc18, Tns2, Tnxb, Tob1, Tox3, Tpbg, Tpm2, Tpst2, Tra2b, Traf4, Trafd1, Treml2, Trerf1, Trib1, Trim25, Trim3, Trim37, Trim46, Trim62, Trim71, Trim8,
Trip12, Trp53, Trpc5, Trpm3, Trps1, Tsc22d1, Tsen54, Tsga10, Tshz3, Tspan32, Tspo2, Tsr1, Tst, Ttk, Ttc38, Ttc9, Tuba1a, Tuba1b, Tubb4b, Tubg2, Twist1, Uba3, Ubash3a, Ube2d3, Ube2e2,
Ube2f, Ube2i, Ube2q1, Ube2ql1, Ube2r2, Ube4b, Ublcp1, Ubtd1, Ubtf, Ucp2, Ugp2, Ugt3a1, Unc119, Uncx, Ung, Upf3a, Upk1a, Upk3b, Upp1, Urah, Usf2, Usf3, Usp14, Usp24, Usp32,
Usp34, Usp9x, Uspl1, Ust, Utp18, Utp3, Utp4, Vangl1, Vangl2, Vash2, Vasp, Vat1l, Vax2, Vegfb, Vgf, Vill, Vmn1r1, Vmn1r90, Vps33a, Vsir, Vwa7, Wdr46, Wdr6, Wfdc2, Wfikkn1,
Whrn, Wiz, Wnk4, Wnt2, Wnt3a, Wnt4, Wnt6, Wnt7b, Wrap53, X99384, Xlr5a, Xlr5b, Xpo1, Xpo7, Yars1, Ybx2, Ypel4, Yrdc, Ythdf3, Zap70, Zbed4, Zbed6, Zbp1, Zbtb1, Zbtb12,
Zbtb16, Zbtb25, Zbtb37, Zbtb41, Zbtb42, Zbtb44, Zbtb7a, Zbtb7b, Zbtb9, Zc3h15, Zc3h4, Zcchc24, Zcchc7, Zdhhc22, Zdhhc24, Zeb1, Zeb2os, Zfand3, Zfhx2, Zfp111, Zfp148, Zfp217, Zfp329, Zfp341, Zfp362,
Zfp366, Zfp36l1, Zfp36l2, Zfp385a, Zfp420, Zfp423, Zfp444, Zfp467, Zfp512b, Zfp516, Zfp52, Zfp536, Zfp579, Zfp607b, Zfp608, Zfp609, Zfp618, Zfp655, Zfp664, Zfp68, Zfp687, Zfp710, Zfp768, Zfp784, Zfp787,
Zfp821, Zfp9, Zfpm2, Zfta, Zic1, Zic2, Zkscan1, Zmym2, Zmym3, Zmym4, Znrf1, Zp3, Zranb3, Zswim6, Zswim9

Gene set: TEAD2 (mouse)
